Disease: Hyperlipoproteinemia Type IIb
Species: Homo sapiens
Database: DisGeNET, all sources
UMLS: C1704417
Class: Disease or Syndrome

Score 0.3 or more (13):
- APOB (apolipoprotein B)
- LDLR (low density lipoprotein receptor)
- APOE (apolipoprotein E)
- LPL (lipoprotein lipase)
- ABCA1 (ATP binding cassette subfamily A member 1)
- APOA2 (apolipoprotein A2)
- APOA4 (apolipoprotein A4)
- APOC3 (apolipoprotein C3)
- CETP (cholesteryl ester transfer protein)
- HMGCR (3-hydroxy-3-methylglutaryl-CoA reductase)
- LIPC (lipase C, hepatic type)
- PON1 (paraoxonase 1)
- PON2 (paraoxonase 2)

Score 0.1 to 0.3 (2):
- ABCG5 (ATP binding cassette subfamily G member 5)
- ABCG8 (ATP binding cassette subfamily G member 8)

Score below 0.1, mostly text-mined (10):
- PCSK9 (proprotein convertase subtilisin/kexin type 9)
- APOA1 (apolipoprotein A1)
- C3 (complement C3)
- ACE (angiotensin I converting enzyme)
- DLX4 (distal-less homeobox 4)
- EIF4EBP1 (eukaryotic translation initiation factor 4E binding protein 1)
- IGFBP2 (insulin like growth factor binding protein 2)
- PPARA (peroxisome proliferator activated receptor alpha)
- ATAD1 (ATPase family AAA domain containing 1)
- HLP (hyperkeratosis lenticularis perstans)
